mandibulofacial dysostosis, Guion-Almeida type
Danio rerio, Alliance of Genome Resources disease annotations

A syndrome characterized by progressive microcephaly, micrognathia, microtia, dysplastic ears, preauricular skin tags, speech delay, significant developmental delay, midface and malar hypoplasia.

Identifier: DOID:0080196
Synonyms: growth and mental retardation, mandibulofacial dysostosis, microcephaly, and cleft palate; mandibulofacial dysostosis-microcephaly syndrome; mandibulofacial dysostosis with microcephaly; MFDGA; MFDM; MFDM syndrome
Parent terms: is a autosomal dominant disease; is a intellectual disability; is a microcephaly; is a syndrome; is a Mandibulofacial Dysostosis
Evidence codes: IEA electronic annotation; TAS traceable author statement

Associated genes (1):
- eftud2 (elongation factor Tu GTP binding domain containing 2): implicated, TAS (fn10a) PMID:27899647 | implicated via orthology, IEA based on EFTUD2 (Hsa), Eftud2 (Mmu), SNU114 (Sce)
